Organism: Homo sapiens
Source: miEAA, NPInter mature

microRNAs (3):
- hsa-miR-1271-3p
- hsa-miR-182-3p
- hsa-miR-96-5p

microRNA set: AC092839.1
